Organism: Homo sapiens
Source: HGNC gene groups

Members (4):
- CPTP (ceramide-1-phosphate transfer protein)
- GLTP
- GLTPD2
- PLEKHA8 (pleckstrin homology domain containing A8)

Gene group: Glycolipid transfer protein family (GLTP)
References: PMID:32339554.
Identifier: HGNC group 3687
